Gene set: DG(22:5n6/0:0/20:5n3)
Species: Homo sapiens
Database: Harmonizome dataset HMDB Metabolites of Enzymes
Link: http://www.hmdb.ca/metabolites/HMDB56363
Set type: metabolite
Association: protein-metabolite associations by manual literature curation
Measurement: association by literature curation

Genes (108):
ARAF, MOGAT1, RASGRP4, CDC42BPA, CDS2, GAL3ST1, DAGLB, PLCB4, PRKCZ, DAGLA, PNPLA2, DGKD, PGS1, MOGAT3, AGK, MYO9B, PRKD2, VAV2, PLCG2, PNLIPRP2, PLCB2, PLCD1, ROCK2, DGAT1, CDC42BPG,
UNC13B, PNLIP, PLCB3, PRKCG, GMIP, PNPLA4, LIPG, PLCD3, RASSF1, DGAT2L6, CHPT1, RASGRP1, PNLIPRP1, TRPC6, PLPP3, PLPP2, ARHGAP29, CDIPT, CIT, PRKD3, AWAT2, PRKCB, PRKCH, TNS2, RASGRP2,
PRKCQ, AWAT1, PLCH1, CDC42BPB, DGKE, DGKH, ARHGAP45, KSR2, LIPC, MOGAT2, LPL, UNC13C, UNC13A, DGKK, DGKQ, DGKI, DEF8, SLC27A1, DGAT2, PRKCE, PLCD4, PLEKHM1, ARHGEF2, CDS1, PRKCA,
SGMS1, ARHGEF28, PNPLA3, PNLIPRP3, VAV3, PRKCI, BRAF, PLCE1, KSR1, TRPC3, PITPNM1, DGKA, PLEKHM3, PRKCD, PRKD1, PLCH2, DGKG, LIPE, AKAP13, ROCK1, PLCG1, RAPGEF2, PLCB1, DGKB, PLCZ1,
TRPC7, CEL, PCYT1A, STAC3, RAF1, SGMS2, PLPP1, LIPF
